Disease: Aphasia
Species: Homo sapiens
Database: DisGeNET, all sources
UMLS: C0003537
Class: Mental or Behavioral Dysfunction

Score 0.3 or more (2):
L1CAM, PLAT

Score 0.1 to 0.3 (55):
- GRIN2A (glutamate ionotropic receptor NMDA type subunit 2A)
- GRN (granulin precursor)
- APP (amyloid beta precursor protein)
- NOTCH3 (notch receptor 3)
- C9orf72 (C9orf72-SMCR8 complex subunit)
- ACTB (actin beta)
- ACTG1 (actin gamma 1)
- ATP1A2 (ATPase Na+/K+ transporting subunit alpha 2)
- COL1A1 (collagen type I alpha 1 chain)
- COL1A2 (collagen type I alpha 2 chain)
- COX7B (cytochrome c oxidase subunit 7B)
- DDX3X (DEAD-box helicase 3 X-linked)
- FGFR1 (fibroblast growth factor receptor 1)
- HCCS (holocytochrome c synthase)
- HLA-DQB1 (major histocompatibility complex, class II, DQ beta 1)
- HNRNPA1 (heterogeneous nuclear ribonucleoprotein A1)
- HNRNPA2B1 (heterogeneous nuclear ribonucleoprotein A2/B1)
- KRAS (KRas proto-oncogene, GTPase)
- MAPT (microtubule associated protein tau)
- MEF2C (myocyte enhancer factor 2C)
- MT-CO1 (mitochondrially encoded cytochrome c oxidase I)
- MT-CO2 (mitochondrially encoded cytochrome c oxidase II)
- MT-CO3 (mitochondrially encoded cytochrome c oxidase III)
- MT-ND1 (mitochondrially encoded NADH dehydrogenase 1)
- MT-ND4 (mitochondrially encoded NADH dehydrogenase 4)
- MT-ND5 (mitochondrially encoded NADH dehydrogenase 5)
- MT-ND6 (mitochondrially encoded NADH dehydrogenase 6)
- MT-TF (mitochondrially encoded tRNA phenylalanine)
- MT-TH (mitochondrially encoded tRNA histidine)
- MT-TL1 (mitochondrially encoded tRNA leucine 1 (UUA/G))
- MT-TQ (mitochondrially encoded tRNA glutamine)
- MT-TS1 (mitochondrially encoded tRNA serine 1 (UCN))
- MT-TS2 (mitochondrially encoded tRNA serine 2 (AGU/C))
- MT-TW (mitochondrially encoded tRNA tryptophan)
- PLEC (plectin)
- PRNP (prion protein (Kanno blood group))
- PSEN1 (presenilin 1)
- PSEN2 (presenilin 2)
- SLC16A2 (solute carrier family 16 member 2)
- SMARCA2 (SWI/SNF related BAF chromatin remodeling complex subunit ATPase 2)
- SORL1 (sortilin related receptor 1)
- TCF4 (transcription factor 4)
- VCP (valosin containing protein)
- ADAMTS2 (ADAM metallopeptidase with thrombospondin type 1 motif 2)
- ABCA7 (ATP binding cassette subfamily A member 7)
- TOMM40 (translocase of outer mitochondrial membrane 40)
- ERLIN2 (ER lipid raft associated 2)
- CHMP2B (charged multivesicular body protein 2B)
- ADA2 (adenosine deaminase 2)
- TREM2 (triggering receptor expressed on myeloid cells 2)
- NDUFB11 (NADH:ubiquinone oxidoreductase subunit B11)
- TMEM106B (transmembrane protein 106B)
- EHMT1 (euchromatic histone lysine methyltransferase 1)
- AMER1 (APC membrane recruitment protein 1)
- CKAP2L (cytoskeleton associated protein 2L)

Score below 0.1, mostly text-mined (29):
- BDNF (brain derived neurotrophic factor)
- SLC25A4 (solute carrier family 25 member 4)
- SLC25A6 (solute carrier family 25 member 6)
- APOE (apolipoprotein E)
- AR (androgen receptor)
- CGA (glycoprotein hormones, alpha polypeptide)
- CPM (carboxypeptidase M)
- DNMT3B (DNA methyltransferase 3 beta)
- ELK3 (ETS transcription factor ELK3)
- F11 (coagulation factor XI)
- GJB2 (gap junction protein beta 2)
- LCN1 (lipocalin 1)
- LEP (leptin)
- MBNL1 (muscleblind like splicing regulator 1)
- S100A4 (S100 calcium binding protein A4)
- ZMYM2 (zinc finger MYM-type containing 2)
- TP63 (tumor protein p63)
- MSLN (mesothelin)
- CNKSR2 (connector enhancer of kinase suppressor of Ras 2)
- SGSM3 (small G protein signaling modulator 3)
- IMPACT (impact RWD domain protein)
- PPP1R2C (PPP1R2 family member C)
- DTNBP1 (dystrobrevin binding protein 1)
- EBPL (EBP like)
- USH1G (USH1 protein network component sans)
- PTCRA (pre T cell antigen receptor alpha)
- IS1 (Adolescent idiopathic scoliosis)
- C20orf181 (chromosome 20 putative open reading frame 181)
- ARHGAP31 (Rho GTPase activating protein 31)
